# truncation

Organism: Homo sapiens
Source: Harmonizome dataset GeneRIF Biological Term Annotations
Set type: biological term
Association: gene-biological term associations from literature-supported statements describing functions of genes
Measurement: association by literature curation

Genes (153):
ABHD5, ACAN, ACVRL1, ADAMTS13, ADAMTS16, ADAMTS18, ADAMTS4, ADAMTS5, ADORA2A, ADRB2, AIPL1, APC, APOA4, APOA5, ARF1, ARRB2, ASXL1, ATN1, BID, BRCA1, BRCA2, CAPN2, CASP3, CASP6, CAV3,
CC2D1A, CCL15, CCL2, CD4, CDC73, CDH1, CDK8, CENPC, CFTR, CHEK2, CHM, CLCN1, CMKLR1, CNR1, CNTNAP2, COL11A2, COL17A1, COQ9, CRYBB1, CRYBB2, CXCL10, DCLRE1C, DCN, DISC1, DSC2,
DSG1, EPHA2, F3, FBP1, FBP2, FBXO31, FGA, FGB, FGG, FLNA, FOXC2, FOXP2, GABBR1, GABRG2, GNAI2, GNAQ, GNS, GOLM1, GPR37, GRN, HEPACAM, HMGA2, HSPB1, IGF2R, IKBKB,
IKBKG, INCENP, IQCB1, ITCH, JUN, JUP, KARS1, KCNH2, KCNQ1, KLK7, KRIT1, LHCGR, LMNA, MAP4, MAPT, MBD4, MCL1, MIP, MMAB, MMP10, MMUT, MSH2, MTNR1A, MTNR1B, MYBPC3,
MYO6, MYSM1, NFKB2, NHS, NOTCH2, OCLN, P2RY12, PHF6, PKD2, PKP2, PLCG1, PLN, PLP1, PMEL, POC1A, POLK, POU3F4, PRKN, PROM1, PTCH1, RARRES2, RIC8A, RIPK3, RPGR, RS1,
RTEL1, RUVBL2, SCN1A, SCN5A, SERPINF2, SGCE, SLC26A3, SLC35C1, SLC3A2, SNCA, TAFAZZIN, TARDBP, TBX15, TBX5, TFPI, TINF2, TMPRSS2, TNFRSF11A, TNNT2, TRAPPC9, TSPY1, TTN, UFM1, UPF3B, VWF,
WDR62, WNT7A, WT1
